# regulation of fatty acid biosynthetic process

Organism: Canis lupus familiaris
Source: Gene Ontology annotations
Aspect: biological process
Evidence codes: IEA electronic annotation; ISS sequence or structural similarity

Any process that modulates the frequency, rate or extent of the chemical reactions and pathways resulting in the formation of fatty acids, any of the aliphatic monocarboxylic acids that can be liberated by hydrolysis from naturally occurring fats and oils.

Genes annotated directly (3):
- GIP (gastric inhibitory polypeptide): involved in, IEA
- PDK4 (pyruvate dehydrogenase kinase 4): involved in, IEA
- NME1 (non-metastatic cells 1, protein (NM23A) expressed in): involved in, ISS

Further genes annotated to more specific terms (22):
ABCD1, ABCD2, ANGPTL4, APOA4, APOA5, APOC2, BRCA1, DCAF5, ELOVL5, ERLIN1, ERLIN2, IL1B, KIF12, MID1IP1, MLXIPL, PIBF1, PLA2G3, PLAA, SLC45A3, TRIB3, UBR4, WDTC1

Identifier: GO:0042304
Synonyms: regulation of fatty acid anabolism; regulation of fatty acid biosynthesis; regulation of fatty acid formation; regulation of fatty acid synthesis
Parent terms: is a regulation of fatty acid metabolic process; is a regulation of lipid biosynthetic process
Regulates: regulates fatty acid biosynthetic process
Child terms with annotated genes: negative regulation of fatty acid biosynthetic process (10); positive regulation of fatty acid biosynthetic process (12); regulation of unsaturated fatty acid biosynthetic process (6)
